regulation of lactation
Canis lupus familiaris, Gene Ontology annotations

Any process that modulates the frequency, rate or extent of lactation.

Identifier: GO:1903487
Parent terms: is a regulation of body fluid levels; is a regulation of secretion; is a regulation of multicellular organismal development
Regulates: regulates lactation
Child terms with annotated genes: positive regulation of lactation (1)
Aspect: biological process
Evidence codes: IEA electronic annotation

Genes annotated directly (1):
- OAS2 (2'-5'-oligoadenylate synthetase 2): involved in, IEA

Further genes annotated to more specific terms (1):
PRL
